mitotic pre-replicative complex assembly
Sus scrofa, Gene Ontology annotations

Any pre-replicative complex assembly involved in mitotic cell cycle DNA replication.

Identifier: GO:1902985
Synonyms: nuclear pre-replicative complex assembly involved in mitotic cell cycle; pre-replicative complex assembly involved in mitotic cell cycle DNA replication
Parent terms: is a pre-replicative complex assembly involved in nuclear cell cycle DNA replication; is a mitotic cell cycle process; part of mitotic DNA replication
Aspect: biological process
Evidence codes: IEA electronic annotation

Genes annotated directly (1):
- CDT1 (chromatin licensing and DNA replication factor 1): involved in, IEA
